thyroid hormone binding
Sus scrofa, Gene Ontology annotations

Binding to thyroxine (T4) or triiodothyronine (T3), tyrosine-based hormones produced by the thyroid gland.

Identifier: GO:0070324
Parent terms: is a hormone binding
Aspect: molecular function
Evidence codes: IBA biological aspect of ancestor; IEA electronic annotation; IMP mutant phenotype; ISS sequence or structural similarity

Genes annotated directly (5):
- ALDH1A3 (aldehyde dehydrogenase 1 family member A3): enables, IEA
- CRYM (crystallin mu): enables, IBA
- CTSH (cathepsin H): enables, ISS; IEA
- THRA (thyroid hormone receptor alpha): enables, ISS
- TTR (transthyretin): enables, IMP PMID:21147258; IEA
